microRNA set: GO2001022 positive regulation of response to dna damage stimulus
Species: Mus musculus
Database: miEAA, miRWalk GO mature

microRNAs (7):
mmu-let-7c-5p, mmu-miR-196a-5p, mmu-miR-425-5p, mmu-miR-449a-5p, mmu-miR-451a, mmu-miR-709, mmu-miR-9-5p
